# presumptive neural plate

Organism: Danio rerio
Source: FishEnrichr library Phenotype GeneRIF
Set type: genes linked to the term through PubMed papers that mention both

Genes (16):
boc cdx4 cxcl12a cxcr4b cyp26a1 dlx3b dlx4b foxa3 fzd7b gsc lmo4b mycn rax six3b wnt8a zic1
